Organism: Homo sapiens
Source: ChEA3 tissue library, colon
Content: genes co-expressed with the factor in samples of this tissue

Co-expressed genes (300):
RP11-434D2.8, NRBF2P1, LCE2D, GEMIN8P3, CLK3P2, BCRP7, GNG5P3, GNG5B, OR4Q1P, AC073069.2, KRTAP10-11, RP11-560B16.5, AC008753.3, NF1P11, RP11-1060J15.3, RP11-74K11.1, RPSAP33, RP11-420K14.1, GPHA2, AC005014.5, LDHAL6EP, PPIAP29, RPL12P2, HSPB1P2, UBQLN4P1,
HNRNPCL1, RP11-524L6.2, SERBP1P5, RP11-356M20.2, RTP5, RNF5P1, ARHGEF33, DNAJB1P1, AC111200.7, ACTRT1, PHB1P10, AC103564.6, CCL2, PSMC1P3, CHCHD2P9, HMX2, RP11-255I10.1, AC254944.1, RP11-290L1.4, FABP5P11, RPS17P5, AC023491.2, GJA1P1, AL592183.1, HSP90AB3P,
NPM1P19, RP11-579D7.8, RP11-108B14.4, RP11-62H7.2, PDHA1P1, AC012066.1, HMGA1P8, PGDP1, ATP1B1P1, ZEB2P1, UPF3AP2, AP000619.5, GLULP3, OR7E162P, RP4-775C13.1, RPL7P59, VEZF1P1, RPL5P23, MYOC, RPL5P15, NLRP9, RP11-336N8.1, RP11-389O22.4, NDUFAF4P3, BNIP3P7,
CHADL, RP11-468E2.6, RPL7P11, RPL12P15, SOX21, NPM1P37, MYF6, POTEJ, YWHAZP4, RP11-574M7.2, GJA4, GSTP1, UBBP4, RP11-685B14.3, RP11-16L9.1, HNRNPA3P12, KRT18P14, SMARCE1P6, TUBBP1, RP11-466F5.3, RP11-234A1.1, KRT18P38, TRBV2, ABCC12, HDGFL1,
HSPA8P5, HCG4P8, RP11-439L8.2, PRRT1, NPM1P39, RP11-412B14.2, CTA-351J1.1, ACTL11P, PRELID1P4, ZNF501, PBX2P1, RPL37P1, RP11-92K2.2, PNLIPRP2, RP5-862P8.3, AC090958.1, GFRA3, PDE6G, FAM86JP, HNRNPCP6, FOXC2, PABPN1, RXRG, RP11-214J9.1, MTRF1LP2,
CTD-2158P22.4, AC005534.6, C16orf89, NEDD8-MDP1, SERPINE1, RP5-928E24.4, ATP5PO, ZNF397, ARX, WNT1, F8A2, RPL6P29, RP11-476M19.1, MTCO2P12, SLC6A2, HSP90AA4P, TYROBP, LRRC47, NEUROD2, GPR88, KRT8P20, ZNF209P, RP11-514P8.7, LCN6, NETO1,
RPL31P2, LDOC1, NKX3-1, TMEM42, GRAPL, KRT18P18, RP11-383G6.4, TMEM25, RP11-554D14.2, CTD-2022H16.3, RP11-592N21.1, ZNF90P3, RP11-434D2.9, PGBDF, HIC1, RFX6, HGH1, ACTL10, AC006509.7, LRTM1, RPL15P18, SNAP23P1, CTD-2233C11.3, IGKV1-6, ADAMDEC1,
TMX2-CTNND1, CTB-50E14.5, HEATR3, PCDHA5, MT1A, RPL12P16, SMAD6, AC091633.2, MT3, PDGFB, PPM1N, CH507-42P11.1, RPL10P3, TIMM10B, CTD-2349B8.1, CTSC, NUDT6, CTC-484M2.1, ABHD14A, ANXA2P2, CCL7, EIF1, DYNLT2B, RPL12P33, RPSAP12,
RPSAP3, RP11-154D6.2, SLC35E4, TRBV9, RP11-555H23.1, LYPD4, RP4-738P11.3, RP11-1166P10.1, ABC13-47656900H15.1, GLUD2, C8orf88, RSU1P2, PTGER2, SLITRK2, LRRTM1, DNAJA1P3, MYOZ1, IGKV1-12, KRT8P30, RP11-393I2.2, LEMD3, GLRX3, MTRNR2L5, IL1RAPL2, RP11-395C3.1,
BATF3, CST2, KRT84, SAMD14, IL9R, RPL35, WWP1P1, AC005336.4, GEMIN7, TMA16, HSPE1, MT1L, Z83313.1, RPS2P32, HNRNPABP1, KCNIP1, PPP2R1B, SNAPC5, GABBR2, LTC4S, KLHL32, AC096664.1, MRPL32, ZNRF2P1, U2AF1,
UQCRBP1, RPS2P4, PCSK1N, IL2, AGK, RP11-182J1.14, RP11-2I17.1, KCNH1, FAAH, TCEA1, CRLF2, PCYOX1L, TPM3P1, CFAP46, NRG3, KRT8P46, GOT2, TSHZ3, CD59, HSD17B1, FOXE3, FRMD4A, RPL5P24, ACTG1P21, GAPDHP72,
FAM110B, IMP3, RIC3, RAB7B, RP11-25H11.1, PDIA5, C15orf61, IGHMBP2, MMP11, CTB-50L17.14, SCAMP3, DCTPP1, TMEM131L, ATOH8, C2orf15, RP11-113I24.1, TMEM126A, PCDHB1, THAP7, APOBEC3D, CBLN1, MAIP1, ZSWIM4, RP11-638I8.1, SPDEF

Transcription factor: MYF5 (myogenic factor 5)
